blunted small intestinal villi
Mus musculus, Mouse Genome Informatics, Mammalian Phenotype annotations of single-gene genotypes

abnormal flattening of the surface of the tiny hair-like projections which protrude from the inside of the small intestine and contain blood vessels that capture digested nutrients that are absorbed through the intestinal wall; usually due to intestinal damage or injury

Identifier: MP:0014083
Synonyms: flattened small intestinal villi; intestinal villous blunting; intestinal villus blunting
Parent terms: is a abnormal small intestinal villus morphology

Genes whose perturbation gives this phenotype (1):
- Epcam (epithelial cell adhesion molecule): Epcam<tm1.2Msiv>/Epcam<tm1.2Msiv> PMID:24337010
